# HTT

Organism: Homo sapiens
Source: miEAA, NPInter precursor

microRNAs (4):
hsa-mir-181c, hsa-mir-181d, hsa-mir-32, hsa-mir-421
